Compounds and their targets, Probes & Drugs
Organism: Homo sapiens

Delsoline: CHRNA7 (biochemical pActivity 4.72)
SEN12333: CHRNA7 (biochemical pActivity 5.02; cellular pActivity 6.12)
TQS: CHRNA7 (biochemical pActivity 5.57; cellular pActivity 5.5)
INULINE: CHRNA7 (biochemical pActivity 5.8)
PD120965: CHRNA7 (biochemical pActivity 5.9)
PD217997: CHRNA7 (biochemical pActivity 5.9)
TC-1698: CHRNA7 (biochemical pActivity 6.36)
PD241439: CHRNA7 (biochemical pActivity 7.38)
PNU 282987: CHRNA7 (biochemical pActivity 7.4)
RGH-857: CHRNA7 (biochemical pActivity 7.46)
PD182066: CHRNA7 (biochemical pActivity 7.65; cellular pActivity 7.65); HTR3A (biochemical pActivity 7.89; cellular pActivity 7.89)
A 582941: CHRNA7 (biochemical pActivity 7.96; cellular pActivity 5.37); CHRNA3 (biochemical pActivity 5.33); CHRNB4 (biochemical pActivity 5.33)
PD090268: CHRNA7 (biochemical pActivity 8.06)
ELATINE: CHRNA7 (biochemical pActivity 8.21)
PHA-543613: CHRNA7 (biochemical pActivity 8.38)
PHA-543613: CHRNA7 (biochemical pActivity 8.9)
GAT2711: CHRNA7 (cellular pActivity 4.11); CHRNA10 (cellular pActivity 6.0); CHRNA9 (cellular pActivity 6.0)
GAT107: CHRNA7 (cellular pActivity 4.55)
BENZOYL TROPINE: CHRNA7 (cellular pActivity 4.8)
PD216907: CHRNA7 (cellular pActivity 5.07)
PD119898: CHRNA7 (cellular pActivity 5.4)
BENZOCLIDINE: CHRNA7 (cellular pActivity 5.58)
BRADANICLINE: CHRNA7 (cellular pActivity 6.38); CHRNA4 (cellular pActivity 5.1); CHRNB2 (cellular pActivity 5.1)
nAChR agonist 1: CHRNA7 (cellular pActivity 6.5)
(-)-(S)-B-973B: CHRNA7 (cellular pActivity 6.52)
PD234200: CHRNA7 (cellular pActivity 6.7)
PHA 568487: CHRNA7 (cellular pActivity 7.44)
MLA (citrate): CHRNA7 (cellular pActivity 7.92)
Nelonicline: CHRNA7 (modulator)
SSR180711: CHRNA7 (partial agonist; biochemical pActivity 7.85; cellular pActivity 6.05; drug target)
AQW-051: CHRNA7 (partial agonist; drug target)
AVL-3288: CHRNA7 (positive allosteric modulator, modulator; biochemical pActivity 7.96; cellular pActivity 6.22; drug target)
JNJ-39393406: CHRNA7 (positive allosteric modulator, modulator; drug target)
SIB-1553A: CHRNA9 (biochemical pActivity 6.96)
PhTX-11: CHRND (antagonist; biochemical pActivity 6.29; cellular pActivity 6.29)
PD234213: CHRNE (biochemical pActivity 7.09)
Waglerin-1: CHRNE (biochemical pActivity 7.3)
HWY-289: CHS1 (biochemical pActivity 4.66); CHS2 (biochemical pActivity 4.66)
Nikkomycin Z: CHS1 (biochemical pActivity 9.7)
PD167769: CHUDEA4_4460 (covalent)
